# hemarthrosis

Organism: Homo sapiens
Source: Rat Genome Database disease ontology annotations
Evidence codes: ISO sequence orthology

Bleeding into the joints. It may arise from trauma or spontaneously in patients with hemophilia.

Genes annotated directly (3):
- CCL2 (C-C motif chemokine ligand 2): ISO PMID:19444976
- F8 (coagulation factor VIII): treatment, ISO PMID:31899798
- IL6 (interleukin 6): treatment, ISO PMID:23413986

Identifier: DOID:801
Synonyms: Hemarthroses
Parent terms: is a arthropathy; is a Hemorrhage
Child terms with annotated genes: Hemophilic Arthropathy (1)
